Curated Gene Ontology annotations of one organism
Evidence codes: ISS sequence or structural similarity

mitochondrial inner membrane (cellular component, GO:0005743)
- MT-CYB (Cytochrome b): located in, ISS

Organism: Fregetta grallaria
